Set: plxna2
Species: Homo sapiens
Database: Harmonizome dataset GeneRIF Biological Term Annotations
Description: plexin A2. This gene encodes a member of the plexin-A family of semaphorin co-receptors. Semaphorins are a large family of secreted or membrane-bound proteins that mediate repulsive effects on axon pathfinding during nervous system development. A subset of semaphorins are recognized by plexin-A/neuropilin transmembrane receptor complexes, triggering a cellular signal transduction cascade that leads to axon repulsion. This plexin-A family member is thought to transduce signals from semaphorin-3A and -3C. [provided by RefSeq, Jul 2008] (NCBI Entrez Gene Database, 5362)
Set type: biological term
Association: gene-biological term associations from literature-supported statements describing functions of genes
Measurement: association by literature curation

Genes (2):
- MMP9 (matrix metallopeptidase 9)
- PLXNA2 (plexin A2)
